Organism: Homo sapiens
Source: PTMsigDB
Category: kinase substrate sites curated by PhosphoSitePlus

Substrates and sites (3):
- TP63 (tumor protein p63): S68; S66; S301
- PAK2 (p21 (RAC1) activated kinase 2): T134; T169
- POLR2A (RNA polymerase II subunit A): S1616; S1619

Kinase: CDK12 (cyclin dependent kinase 12)
